mis
Homo sapiens, Harmonizome dataset GeneRIF Biological Term Annotations

Set type: biological term
Association: gene-biological term associations from literature-supported statements describing functions of genes
Measurement: association by literature curation

Genes (7):
AMH, ESR1, GATA4, GSTT1, NR5A1, RBL1, RBL2
